Curated Gene Ontology annotations of one organism
Evidence codes: IDA direct assay

MAP kinase activity (molecular function, GO:0004707)
- mpk-1 (mitogen-activated protein kinase): enables, IDA PMID:21029458

Organism: Acrobeloides sp. PS-1146
